ZBTB8B (zinc finger and BTB domain containing 8B)
Homo sapiens, ChEA3 tissue library, ovary

Content: genes co-expressed with the factor in samples of this tissue

Co-expressed genes (300):
VENTX, OAZ3, SLC2A5, TSGA13, RP11-208P4.1, RP11-404K5.2, GPR155, OR13C6P, ICE2P1, DNAJA1P4, AC005105.2, PIEZO1P2, CHCHD2P8, RP11-736I10.2, RP11-20P5.2, AC020915.2, CTD-2509G16.3, RPS15AP6, YWHAZP7, PCP2, RP11-536C10.1, BCLAF1P1, RP11-438O11.1, CHTF8P1, SDHCP1,
GABRA1, DCLK3, MYL12AP1, MISO1, AC092638.2, LYPLA1P3, C11orf87, AL645728.1, AC109344.1, OR2S1P, RP11-457D20.2, MARVELD3, ZNF527, RPS20P21, KRT18P5, CNDP1, CASP16P, RP11-209M4.1, SHKBP1, CYP4F29P, THPO, NLGN4Y, AC004980.9, OR7E125P, GBX1,
HSP90B2P, CFAP52, NPM1P2, RP11-561N12.1, AL121578.7, FYB2, MTCYBP13, MSL3, UBE2D3P3, AC012454.4, EFCAB9, CICP13, CPLX3, NGB, HCG22, VN1R78P, TCAM1P, IGHV7-56, KIR3DX1, ATP5F1AP3, PPP1R11, RP11-333E13.4, SLC14A2, RP11-22C11.1, GVQW1,
RPS2P35, AC111200.2, CTD-2007N20.1, CYP2T3P, NPM1P10, SDCBPP3, RP11-252A24.2, ZC3H8, RP11-574F21.3, RP3-486I3.4, TOB2P1, DNAJC18, RP11-551L14.4, SPACA9, ZNF285BP, RP11-169L17.3, KLLN, RP5-859M6.1, VPS4B, OLA1P3, RBFOX3, AC019109.1, RP11-153M7.3, RUNDC1, ABC13-47656900H15.1,
RP4-718P11.1, LRRC57, SNRNP35, WWOX, RP13-347D8.7, KRT18P26, GYG2P1, PNPLA4, MVB12B, KRT18P58, GSG1, STON1-GTF2A1L, PPM1B, CTD-2410N18.5, OXER1, ZNF713, RP11-274B21.1, CTD-2116N17.1, CFAP299, WFDC1, KHDC1, TPCN1, DEPDC4, MTCO3P12, CCDC90B,
ZNF556, TCTN1, OR2T29, GOLGA6L1, GLCCI1, WHAMMP3, ATP1B4, LINC00933, JAM2, GLP1R, RBM6, PLCD4, PHF7, ACBD7, RP11-179H18.5, ZNF284, AC000095.12, PHACTR3, CDC20B, CSTL1, MRPS17P1, RILPL2, SP5, KLF8, BTBD7P1,
TRIM72, PUS10, ACOT11, CHGB, ATP9B, POLB, PCDH11X, ERVFRD-3, NWD1, MARVELD2, PRSS50, SLC24A4, RP11-548K12.5, CYP3A5, RP11-30B1.1, C2orf69, RPS6P20, KRT18P21, MKNK2, CSPG4P5, BRD3OS, NEUROG2, RPS6KA5, TVP23C, PIGA,
SLC2A3P4, SPATA21, SSTR2, CCDC122, SEPTIN8, FAM221A, RP11-286N22.8, ABC12-47964100C23.1, SCD5, MAP1LC3A, NPFFR1, NAAA, IL5RA, RP4-569D19.5, RP11-566K19.12, RASGEF1B, RNF125, SLC26A10P, CICP16, ZNF225, AL353898.1, SLC17A4, RP11-259G18.2, CFAP97D1, ICA1,
CD1E, SAG, ZNF605, RPL3P5, RP11-228M15.1, FITM2, HINT1P1, USP37, CD6, PPP4R3C, PKMP2, TMEM45A, HRH3, MTAPP2, GPR12, EXOC5P1, DPPA4, LLNLF-187D8.1, CSRP3, RP11-571F15.2, SLC35E3, PLEKHG2, ADGRD2, VPS53, TIPE3,
EIF3EP2, FAM131A, AL354828.2, CTC-360J11.4, ZNF132, KPNA5, ZNF772, ZBTB8A, EPHA10, FAM3B, PTPRT, AZU1, DCAF8L2, RP11-74M13.4, SFSWAP, LTB4R, TMEM182, ZNF587, GTF2IRD2, NOS1AP, BAK1P1, SLC25A34, NPM1P46, PRXL2C, RPL3P12,
GABRP, CA5A, PNPLA1, TBC1D8B, C17orf75, KRABD5, HAUS8, GLRX3P2, PCSK7, CCDC125, HMGB3P1, ASTN2, KLRD1, GRAPL, EN2, ZSCAN5A, RGMA, DDX25, NDUFV3, RP11-356C4.6, AC009299.4, SPATA31F2P, GNRHR2, NOX5, DISP1,
BET1, MVK, WDPCP, RP11-551G24.2, INMT-MINDY4, TMEM212, HLA-V, C4orf36, TMCO4, ZNF844, HSD17B7P2, LAIR1, XPNPEP3, RP1-179P9.3, USP33, CEP76, HNRNPA1P54, CYB5R5, RP11-177C12.4, ARHGAP22, MPV17L, ADAM28, ZNF26, TOGARAM2, ZNF397
